Compounds and their targets, Probes & Drugs
Organism: Homo sapiens

PD193493: REP (inhibitor; covalent)
PD193594: REP (inhibitor; covalent)
PD193642: REP (inhibitor; covalent)
PD193646: REP (inhibitor; covalent)
PD193648: REP (inhibitor; covalent)
PD193650: REP (inhibitor; covalent)
PD193652: REP (inhibitor; covalent)
PD193788: REP (inhibitor; covalent)
PD193810: REP (inhibitor; covalent)
PD193817: REP (inhibitor; covalent)
PD193900: REP (inhibitor; covalent)
PD193905: REP (inhibitor; covalent)
PD193908: REP (inhibitor; covalent)
PD193909: REP (inhibitor; covalent)
PD193910: REP (inhibitor; covalent)
PD193911: REP (inhibitor; covalent)
PD194354: REP (inhibitor; covalent)
PD194359: REP (inhibitor; covalent)
PD194541: REP (inhibitor; covalent)
PD194544: REP (inhibitor; covalent)
PD194545: REP (inhibitor; covalent)
PD194546: REP (inhibitor; covalent)
PD194547: REP (inhibitor; covalent)
PD194550: REP (inhibitor; covalent)
PD194551: REP (inhibitor; covalent)
PD194627: REP (inhibitor; covalent)
PD194630: REP (inhibitor; covalent)
PD194655: REP (inhibitor; covalent)
PD194660: REP (inhibitor; covalent)
PD194666: REP (inhibitor; covalent)
PD194671: REP (inhibitor; covalent)
PD194672: REP (inhibitor; covalent)
PD194674: REP (inhibitor; covalent)
PD194676: REP (inhibitor; covalent)
PD194681: REP (inhibitor; covalent)
PD194684: REP (inhibitor; covalent)
PD194687: REP (inhibitor; covalent)
PD194688: REP (inhibitor; covalent)
PD194842: REP (inhibitor; covalent)
PD194926: REP (inhibitor; covalent)
